# plasminogen deficiency type I

Organism: Homo sapiens
Source: DISEASES (Jensen lab), knowledge channel; confidence from 1 to 5

A syndrome characterized by decreased serum plasminogen activity, decreased plasminogen antigen levels, and chronic mucosal pseudomembranous lesions typically manifesting as ligneous conjunctivitis that has material basis in homozygous or compound heterozygous mutation in PLG on chromosome 6q26.

Genes annotated directly (1):
- PLG (plasminogen): confidence 5, MedlinePlus

Identifier: DOID:0111592
Synonyms: plasminogen deficiency, type 1
Parent terms: is a autosomal recessive disease; is a syndrome; is a conjunctivitis; is a Genetic Skin Diseases
